# orotate phosphoribosyltransferase activity

Organism: Rattus norvegicus
Source: Gene Ontology annotations
Aspect: molecular function
Evidence codes: IDA direct assay; IEA electronic annotation; ISO sequence orthology

Catalysis of the reaction: orotidine 5'-phosphate + diphosphate = orotate + 5-phospho-alpha-D-ribose 1-diphosphate.

Genes annotated directly (1):
- Umps (uridine monophosphate synthetase): enables, IDA PMID:6134725; IEA; ISO

Identifier: GO:0004588
Parent terms: is a pentosyltransferase activity
